# nuclear export

Organism: Schizosaccharomyces pombe
Source: Gene Ontology annotations
Aspect: biological process
Evidence codes: IBA biological aspect of ancestor; IEA electronic annotation

The directed movement of substances out of the nucleus.

Genes annotated directly (4):
- kap111 (karyopherin Kap111): involved in, IEA
- mtr10 (karyopherin Mtr10): involved in, IEA
- rna1 (GTPase-activating protein Rna1): involved in, IBA
- sbp1 (Ran GTPase-binding protein Sbp1): involved in, IBA

Further genes annotated to more specific terms (70):
acr1 alm1 bud20 bud23 cbc1 cbc2 crm1 crp79 dbp5 dss1 elf1 gle1 hba1 hrb1 iws1 kap109 kap113 los1 ltv1 mep33 mex67 mlo1 mog1 msn5 nmd3
nog1 nog2 nop9 npp106 nsp1 nup107 nup120 nup124 nup131 nup132 nup146 nup155 nup184 nup189 nup211 nup40 nup44 nup60 nup82 nup85 nup97 nxt1 pci2 ppk3 rae1
rpl101 rpl102 sac3 sac32 sda1 spi1 SPOM_SPAC3F10.16C SPOM_SPCC23B6.02C SPOM_SPCC613.08 sus1 tho1 tho2 tho3 tho4 tho5 tho7 tif6 uap56 ubi1 ubi2

Identifier: GO:0051168
Synonyms: export from nucleus; nucleus export; substance nuclear export
Parent terms: is a nucleocytoplasmic transport
Child terms with annotated genes: ribosomal subunit export from nucleus (32); RNA export from nucleus (50); protein export from nucleus (12)
